Organism: Rattus norvegicus
Source: Gene Ontology annotations
Aspect: biological process
Evidence codes: IBA biological aspect of ancestor; IDA direct assay; ISO sequence orthology

Genes annotated directly (4):
- Akr1b1 (aldo-keto reductase family 1 member B1): involved in, IDA PMID:10424772
- Ednra (endothelin receptor type A): involved in, ISO
- Pnmt (phenylethanolamine-N-methyltransferase): involved in, IDA PMID:3945626
- Rnf180 (ring finger protein 180): acts upstream of or within, ISO | involved in, IBA

Genes annotated directly: acts upstream of or within, ISO (8):
Prkn, Comt, Spr, Atp7a, Ly6e, Slitrk1, Rtl4, Epas1

Further genes annotated to more specific terms (6):
Kl, Th, Gata3, Insm1, Dbh, Hand2

GO term: norepinephrine metabolic process
The chemical reactions and pathways involving norepinephrine, a hormone secreted by the adrenal medulla, and a neurotransmitter in the sympathetic peripheral nervous system and in some tracts in the central nervous system. It is also the demethylated biosynthetic precursor of epinephrine.
Identifier: GO:0042415
Synonyms: levarterenol metabolic process; levarterenol metabolism; noradrenaline metabolic process; noradrenaline metabolism; norepinephrine metabolism
Parent terms: is a catecholamine metabolic process
Child terms with annotated genes: norepinephrine biosynthetic process (8)
